ear inflammation
Mus musculus, Mouse Genome Informatics, Mammalian Phenotype annotations of single-gene genotypes

local accumulation of fluid, plasma proteins and leukocytes in the ear

Identifier: MP:0001849
Parent terms: is a increased inflammatory response; is a abnormal ear physiology
Child terms with annotated genes: increased susceptibility to otitis media (34)

Genes whose perturbation gives this phenotype (13):
- Il22 (interleukin 22): Il22<tm1.1Lex>/Il22<tm1.1Lex> PMID:17187052
- Jak1 (Janus kinase 1): Jak1<M1Mhda>/Jak1<+> PMID:23791841
- Kcna1 (potassium voltage-gated channel, shaker-related subfamily, member 1): Kcna1<mceph>/Kcna1<mceph> PMID:17250763; Kcna1<tm1Tem>/Kcna1<tm1Tem> PMID:17250763
- Lamc2 (laminin, gamma 2): Lamc2<jeb>/Lamc2<jeb> PMID:20336083
- nmf370: nmf370/nmf370
- nmf391: nmf391/nmf391
- Phex (phosphate regulating endopeptidase homolog, X-linked): Phex<Hyp-Duk>/Y PMID:18289812
- Pla2g3 (phospholipase A2, group III): Pla2g3<tm1Murm>/Pla2g3<tm1Murm> PMID:23624557
- Pstpip2 (proline-serine-threonine phosphatase-interacting protein 2): Pstpip2<cmo>/Pstpip2<cmo> PMID:16122996; Pstpip2<m1Bcs>/Pstpip2<m1Bcs> PMID:22646813
- Rag1 (recombination activating 1): Rag1<tm1Mom>/Rag1<tm1Mom> PMID:16880407
- Sall4 (spalt like transcription factor 4): Sall4<tm1Brd>/Sall4<+> PMID:17216607
- Vdr (vitamin D (1,25-dihydroxyvitamin D3) receptor): Vdr<tm2Ska>/Vdr<tm2Ska> PMID:16880407
- Wdr1 (WD repeat domain 1): Wdr1<rede>/Wdr1<rede> PMID:17515402; Wdr1<Gt(XN462)Byg>/Wdr1<rede> PMID:17515402

Further genes annotated to more specific terms (32):
Bpifa1, Nisch, Ulk4, Tbx1, Mecom, Cby1, Varc, Dpcd, Idua, Celsr1, Fgfr1, Lmna, Muc5b, Rdns, Naglu, Dnah5, Kif27, Rpl38, Enpp1, Chd7, Sh3pxd2b, Ttll1, Stk36, Eya4, E2f4,
Isl1, Ctnnb1, Chchd10, Tgif1, Trp73, Fbxo11, Rgsc1547
